Gene list: Formic acid
Species: Homo sapiens
Database: Harmonizome dataset MW Enzyme Metabolite Associations
Link: https://www.kegg.jp/entry/C00058
Set type: metabolite
Association: protein-metabolite associations from low-throughput or high-throughput metabolomics studies
Measurement: association by data aggregation

Genes (8):
ADI1 MTHFD1L MTHFD1 CYP19A1 CYP51A1 GCH1 AFMID ASPA
